microRNA set: UGCCUCC
Species: Homo sapiens
Database: miEAA, miRBase Seed family mature

microRNAs (1):
hsa-miR-6836-3p
